Compounds and their targets, Probes & Drugs
Organism: Homo sapiens

conopeptide Y-PI1: KCNA6 (blocker; biochemical pActivity 6.8)
CP-339818: KCNA7 (blocker; biochemical pActivity 5.0); KCNA4 (blocker; biochemical pActivity 6.5)
PD050568: KCNB1 (blocker; biochemical pActivity 6.0)
RY796: KCNB2 (blocker; biochemical pActivity 6.7); KCNB1 (blocker; biochemical pActivity 5.89)
RY796: KCNB2 (blocker; biochemical pActivity 7.1); KCNB1 (blocker; biochemical pActivity 6.6)
AUT-00206: KCNC1 (biochemical pActivity 5.14)
DABCO: KCNC4 (blocker)
DABCO-C16: KCNC4 (blocker; biochemical pActivity 6.2); KCNB1 (blocker; biochemical pActivity 5.7)
sBmTX 3: KCND2 (blocker; biochemical pActivity 6.0)
SODIUM BICARBONATE: KCND3 (blocker); CACNA1H (blocker)
PD177942: KCNE1 (biochemical pActivity 6.88); KCNQ1 (biochemical pActivity 6.88); KCNN4 (biochemical pActivity 8.05)
MK-499: KCNH1 (blocker; biochemical pActivity 6.0); KCNH2 (cellular pActivity 6.92)
ICA-105574: KCNH1 (inhibitor; biochemical pActivity 5.9); KCNH2 (activator; biochemical pActivity 6.3)
PD-307243: KCNH2 (activator)
A-935142: KCNH2 (activator)
NS3623: KCNH2 (activator; biochemical pActivity 4.1)
VU0405601: KCNH2 (activator; biochemical pActivity 4.95); NPC1 (biochemical pActivity 5.25); PRNP (cellular pActivity 5.24)
ginsenoside Rg3: KCNH2 (activator; biochemical pActivity 6.4)
RPR260243: KCNH2 (activator; cellular pActivity 4.96)
POTASSIUM NITRATE: KCNH2 (agonist)
LUF7244: KCNH2 (allosteric modulator; biochemical pActivity 5.41)
Isoindoline derivative 3: KCNH2 (biochemical pActivity 4.01); SIGMAR1 (biochemical pActivity 7.16); TMEM97 (biochemical pActivity 8.74)
PD085162: KCNH2 (biochemical pActivity 4.03); MET (biochemical pActivity 8.41)
Evogliptin: KCNH2 (biochemical pActivity 4.1); DPP4 (inhibitor; biochemical pActivity 9.05; drug target)
PD174436: KCNH2 (biochemical pActivity 4.21); GRM5 (cellular pActivity 6.39)
LY3023703: KCNH2 (biochemical pActivity 4.23); PTGES (inhibitor; biochemical pActivity 9.03; cellular pActivity 8.48)
PD134275: KCNH2 (biochemical pActivity 4.27); CACNA1C (biochemical pActivity 4.72); BTK (biochemical pActivity 8.36; cellular pActivity 9.7)
NIP-142: KCNH2 (biochemical pActivity 4.36); KCNJ5 (antagonist)
Antifungal agent 18: KCNH2 (biochemical pActivity 4.4)
Lu 40-545 D5: KCNH2 (biochemical pActivity 4.4); ABCB1 (cellular pActivity 5.52)
OMARIGLIPTIN: KCNH2 (biochemical pActivity 4.41); DPP4 (inhibitor, modulator; biochemical pActivity 9.1; cellular pActivity 8.65; drug target)
PD082933: KCNH2 (biochemical pActivity 4.43); CCR2 (cellular pActivity 7.66)
PD084052: KCNH2 (biochemical pActivity 4.43); CCR5 (cellular pActivity 8.59)
PD080813: KCNH2 (biochemical pActivity 4.44); CCR2 (cellular pActivity 7.3); CCRL2 (cellular pActivity 7.3)
PD180590: KCNH2 (biochemical pActivity 4.44); KCNA5 (cellular pActivity 5.54)
PD081560: KCNH2 (biochemical pActivity 4.46); CCR2 (cellular pActivity 7.64); CCRL2 (cellular pActivity 7.64)
ZY19489: KCNH2 (biochemical pActivity 4.48)
PD082476: KCNH2 (biochemical pActivity 4.48); CCR2 (cellular pActivity 7.7)
PMID20638279C7: KCNH2 (biochemical pActivity 4.48); GRM4 (allosteric modulator; biochemical pActivity 6.0; cellular pActivity 6.39)
PD082582: KCNH2 (biochemical pActivity 4.49); CCR2 (cellular pActivity 7.41)
